SOX15 (SRY-box transcription factor 15)
Homo sapiens, ChEA3 tissue library, cervix

Content: genes co-expressed with the factor in samples of this tissue

Co-expressed genes (300):
COL17A1, ESRP1, HCG4, ANXA8, KCNS1, AFAP1L2, EDARADD, CAV1, OVOL2, SERPINB7, AL590763.16, GALNT14, CDC50B, EPCAM, IRX4, ITGA6, WNT7A, GOLT1A, NTF4, CAV2, KLF7P1, KLF7, CRYBG1, CDH3, EHF,
BNC1, NPBWR1, PHYHIPL, IGFBPL1, GALNT3, SMC1B, CST6, CNTNAP3P2, MICAL2, TP63, GCK, P2RY2, GCNT1, ALCAM, CGB7, GALNT12, CAB39, MYO1B, PPP4R4, PDLIM1, APCDD1L, KDF1, GPR39, C1orf116, TJP2,
TRNP1, IGF2BP2, CDS1, ITCH, YWHAZ, ARHGAP29, MYH16, KCNQ5, BLCAP, NKX1-2, ASIC2, SYCP2, F3, DLK2, SLC2A9, MBOAT2, PTBP3, TSPAN1, STEAP1B, GRHL2, CD2AP, RAB38, TACSTD2, INPP4B, PRKCQ,
CTAGE8, ELAVL2, CGB8, CTNND1, PPP1R14C, FRMD6, ACTN1, RAB22A, STON2, CAMK2N1, SLFN13, XDH, ZBED2, ACTBL2, YWHAB, C1orf74, BMAL2, CAPN1, GJB3, FAM111A, LAMC2, GALNT18, ALDH1A3, NHLRC1, GINS1,
MDFI, CDCA4, ARHGEF35, EVA1A, TMEM171, BTBD7, AC005336.4, KRT5, GPAT2, WTAPP1, STEAP1, ARL4C, TGFA, LRRC8C, NMNAT2, HTR7, CLDN7, KRTAP2-3, RSPO4, EPHB2, QRFPR, DCUN1D5, MAJIN, GSTP1, YBX2,
PTPN1, ADGRF4, HMGA2, PYGB, INSYN2B, ASAP2, FERMT1, CTCFL, PTPN20, FLRT3, SERPINB5, EFNB1, GABRA5, ARB2BP, VAPB, FUT8, MTSS1, FAM3C2P, LAMA3, KRT19, NETO2, ESX1, CXorf49, CXorf49B, ZNF732,
LHX6, DCBLD2, SH2D5, RIPPLY2, PRNP, RPS26P4, S100A14, LHX1, EFNB2, IRF6, PAK2, TPT1P5, SLITRK6, VSTM2L, SFN, CTSV, RP11-402P6.12, DLGAP5, KRT19P1, CDC42EP5, GYG1P1, RGS20, PLXNA2, TPT1P6, ARF6,
PTHLH, ANXA2, PPP4R1, HMGA1P1, MAP3K9, ANKRD20A10P, CDHR1, FGFBP1, SOX9, MATN3, COL22A1, AC087762.1, RAB19, SPINT2, EMB, MRPL30P1, NETO1, OR2W3, EGFR, SACK1B, SEC14L2, RPSAP52, GSK3B, KRT6A, NIPAL3,
HOOK1, BEX1, EXOC5, BAIAP2L2, RTKN, RPL7AP28, PAK6, FST, MOB3B, SERPINB2, BCRP4, PSMC1P9, CDH1, BNIP3P17, FBXL21P, FOXD1, PNLIPRP3, ITGB6, ANXA8L1, FKBP1A, DSG2, B3GNT3, AJAP1, EMP1, TBX18,
KLRG2, CDK6, AFAP1L1, APLN, NET1, ZNF518B, PTPN20CP, F11R, GRIP1, GYG1P3, MRGPRX3, THBS1, PSMD2, TMEM125, GJB2, ACTG1P11, ACTG1P2, CYP2J2, GPR87, CCND2, BEX2, NKX2-4, SRC, HTR1B, FZD6,
ZNF878, KRT9, SERPINE1, SLC16A2, AL109923.1, SORCS3, FAM3C, MACROH2A2, DSC3, C14orf39, ATL3, AD000091.3, C7orf57, MCC, FHOD3, PPIAP9, CNTNAP3, HNRNPUL2, PPP2R5E, RIPK4, PRR18, CCK, CYGB, STK39, C18orf54,
JAG1, ATP11B, PFN2, HSPE1P3, SPCS3, BICD2, UAP1, CDC42, PSPC1P2, LRRN4, ANXA3, ADRB2, UBA6, S100A2, RP11-478C6.6, THBD, FGF5, STK24P1, RASAL2, PALM2AKAP2, PPARD, RMI1, WIF1, TINAGL1, B3GNT5
